Organism: Xenopus tropicalis
Source: Alliance of Genome Resources disease annotations
Evidence codes: IEA electronic annotation

Associated genes (1):
- hoxd13 (homeobox D13): implicated via orthology, IEA based on HOXD13 (Hsa)

Disease: brachydactyly-syndactyly syndrome
A syndrome that is characterized by brachydactyly and syndactyly, has material basis in heterozygous mutation in the HOXD13 gene on chromosome 2q31.
Identifier: DOID:0050689
Synonyms: BDSD
Parent terms: is a brachydactyly; is a autosomal dominant disease; is a syndactyly; is a syndrome
